Organism: Dictyostelium discoideum
Source: Gene Ontology annotations
Aspect: molecular function
Evidence codes: IBA biological aspect of ancestor

Genes annotated directly (3):
- smkA (EVH1 domain-containing protein): enables, IBA
- psrA: enables, IBA
- DDB_G0285919 (hypothetical protein): enables, IBA

Further genes annotated to more specific terms (3):
carD, DDB_G0279655, ppp2r4

GO term: protein phosphatase activator activity
Binds to and increases the activity of a protein phosphatase.
Identifier: GO:0072542
Parent terms: is a phosphatase activator activity; is a protein phosphatase regulator activity
Child terms with annotated genes: protein tyrosine phosphatase activator activity (3)
